absent molar root
Mus musculus, Mouse Genome Informatics, Mammalian Phenotype annotations of single-gene genotypes

absence of the part of a molar tooth that is implanted in the gum; mandibular and maxillary molars usually have two and three roots, respectively

Identifier: MP:0011166
Parent terms: is a abnormal molar root morphology; is a absent tooth root

Genes whose perturbation gives this phenotype (2):
- Ccdc154 (coiled-coil domain containing 154): Ccdc154<ntl>/Ccdc154<ntl> PMID:20121924
- Nfic (nuclear factor I/C): Nfic<tm1Rmg>/Nfic<tm1Rmg> PMID:12529411
